Organism: Homo sapiens
Source: ChEA3 tissue library, retina
Content: genes co-expressed with the factor in samples of this tissue

Co-expressed genes (300):
H1-10, JMJD4, CTBP1, GLRX5, HNRNPA1P29, RPL35AP31, RADIL, VPS37D, CRB2, NELFA, H2AC18, TMEM198, CRACR2B, ZNF513, H2BC26, H3C12, H2BC3, CARD9, RPL21P109, H2AC16, H2BC27P, ELFN1, ARHGAP39, CTD-2302E22.5, SH2B2,
MAD1L1, LRRC14, RP11-262H14.5, TCAF1P1, ZBTB17, H3C6, ANKRD39, H3P36, KRT18P6, RIMBP3C, TIGD5, RP11-1415C14.3, H2BC8, TBCC, PITPNM1, PODXL2, RHPN1, H3C3, H4C4, TECPR1, FBRSL1, DHX30, H2AC8, GPR18, H4C5,
GUSBP9, OSBPL9P5, RP11-307N16.6, H4C3, DEGS2, PCDH9, C1QTNF4, HRNR, MIIP, KRT17P8, COX4I1P1, MRPL55, RP11-369K16.1, REPIN1, H1-5, LRBA, MIB2, DNM1P47, RP11-406H23.5, H3C11, TMEM177, MTCL3, FAM185A, C1orf159, RP11-974F13.5,
TSNARE1, RP11-87O11.1, C8orf82, RP11-340C20.3, PCDHGB8P, HMGB1P14, H2AC6, AL022397.1, DDX18P1, QRSL1P3, PHRF1, SLC2A8, MAMDC4, H2BC5, B4GALNT4, FBLL1, PLLP, STK25, POGLUT2P1, HSPA8P4, TMEM201, C1orf35, ZNF687, GCK, LIPT1P1,
ALDH7A1P2, CCDC85C, KIAA1614, AC008074.5, HMX1, CASTOR2, GPSM1, RPL39P29, CXCR6, RP4-566D2.1, PWWP2B, HMGB3P21, H2BC4, RPLP2, BRAT1, SBF1P1, SHLD2P2, SAMD11, BOLA1, TSSC4, RNF113B, MRPL22P1, PLCG2, AARS2, PCDHA13,
HAUS1P3, ZNF79, H2BC14, EIPR1, CTD-2060C23.1, TOR2A, CTD-2193P3.1, H1-4, GADD45G, H2BC18, AF131215.1, HADHAP1, DCD, LRRC56, LHX3, H1-2, TTC36, RP11-673D15.7, AC005086.3, THEM6, BIN1, CSNK1G2P1, FANCM, RPS15AP3, SIX6,
FBXL15, H2AC4, CTD-2560C21.1, H3C1, SHROOM3, RPA2P1, WDR74, ACAP3, LRRC47, TAS2R64P, FBXL14, NTN3, NRSN1, HES6, H4C13, GPR22, ZNHIT2, PTPN2P2, RP11-500K19.2, AC007256.5, RP11-631M21.7, VPS51, TAS2R13, POM121L6P, H2AC20,
SMIM11P1, LZTS1, RPS21P4, LRWD1, SNAP47, TBX20, VENTXP6, TAS1R3, PRH1-PRR4, RP11-436M15.1, CAMKV, PRR7, KCNK12, KCNB2, HES4, PTCHD3P2, H1-3, SLC38A9, CTD-2540L5.9, RPL12P31, VDAC1P7, SDHAP3, PCDHA5, TAS2R15P, SPSB3,
PEX10, PCDHGB9P, H2AC14, AC009237.8, PRELID1P3, SCNN1D, RP11-414C16.1, C10orf95, OSBPL9P4, PPP1R26, CTD-2530H12.5, RP11-206P5.2, H2BC6, CSKMT, GJC2, GUSBP2, EGLN3P1, SH2D2A, PIDD1, GUK1, RP11-39E3.5, KRT18P63, BIRC6, SLC25A22, FAM201B,
PUSL1, RP11-478C6.2, SRP54-AS1, TAS2R18P, RP11-72K17.1, RP4-777G9.1, AC073410.1, RP11-261B23.1, DUTP7, RP11-293A21.2, MAPRE1P1, PPP1R14BP5, RBM22P4, SRMP2, PKD1, TNRC18P1, LIN28AP1, CIMIP7, MTND2P29, ABHD16A, RP11-627K11.3, RP11-467D10.2, RPL7AP2, MPRIPP1, RP11-98J23.2,
RP11-410C4.2, PIBF1, CTD-2285G11.1, HINT2P1, PALS2, RP11-351N4.4, MANEAL, RP11-429P7.1, CLDN20, PTP4A2P2, TAS2R46, RP11-378J18.6, DISP3, RBM14, EEF1A1P31, BAD, RP11-393I2.2, AKR7A2P1, PCDHGB3, AC005042.2, ZNF462, MED19, AP000857.2, RP11-456J20.1, PARP10,
MZT2A, TAS2R43, MAP10, RP11-508N12.3, POMC, RP11-113I24.1, CROCC, TUBA5P, MRPL50P4, GPT, SRP72P2, MORN1, NPHP4, GUSBP3, RP11-235P11.1, H2AC21, PAXX, FMC1, RP11-535M15.2, OGFOD2, RP3-509L4.3, KRR1P1, FAM90A1, RP11-550I15.1, RP11-196G18.1

Transcription factor: ZNF219 (zinc finger protein 219)
